Organism: Drosophila melanogaster
Source: Alliance of Genome Resources disease annotations
Evidence codes: IEA electronic annotation

Associated genes (1):
- CG7156 (uncharacterized protein): implicated via orthology, IEA based on RPS6KC1 (Hsa)

Disease: neurodevelopmental disorder with spasticity, thin corpus callosum, and decreased brain white matter
An autosomal recessive intellectual developmental disorder characterized by mild to moderate global developmental delay, mildly to moderately impaired intellectual development, and progressive spasticity of the lower limbs with hyperreflexia that has material basis in homozygous or compound heterozygous mutations in the RPS6KC1 gene on chromosome 1q32.
Identifier: DOID:0070697
Synonyms: NEDSCW
Parent terms: is a autosomal recessive intellectual developmental disorder
